Organism: Mus musculus
Source: Alliance of Genome Resources curated wild-type expression
Aspect: anatomical structure

Genes expressed here (17):
- Sdr42e1 (short chain dehydrogenase/reductase family 42E, member 1): (TS23, RNA in situ) PMID:21267068
- Mtap (methylthioadenosine phosphorylase): (TS23, RNA in situ) PMID:21267068
- Insm1 (insulinoma-associated 1): (TS23, RNA in situ) PMID:21267068
- Myb (Myb proto-oncogene, transcription factor): (TS23, RNA in situ) PMID:21267068
- Slc16a1 (solute carrier family 16 (monocarboxylic acid transporters), member 1): (TS23, RNA in situ) PMID:21267068
- Sall1 (spalt like transcription factor 1): (TS23, RNA in situ) PMID:21267068
- Dner (delta/notch-like EGF repeat containing): (TS23, RNA in situ) PMID:21267068
- Lmx1a (LIM homeobox transcription factor 1 alpha): (TS23, RNA in situ) PMID:21267068
- Mir9-2hg (Mir9-2 host gene): (TS23, RNA in situ) PMID:21267068
- Atoh1 (atonal bHLH transcription factor 1): (TS23, RNA in situ) PMID:21267068
- Tacc3 (transforming, acidic coiled-coil containing protein 3): (TS23, RNA in situ) PMID:21267068
- Lig1 (ligase I, DNA, ATP-dependent): (TS23, RNA in situ) PMID:21267068
- Mcm3 (minichromosome maintenance complex component 3): (TS23, RNA in situ) PMID:21267068
- Sv2b (synaptic vesicle glycoprotein 2b): (TS23, RNA in situ) PMID:21267068
- Gnl3 (guanine nucleotide binding protein nucleolar 3): (TS23, RNA in situ) PMID:21267068
- Rad54l (RAD54 like (S. cerevisiae)): (TS23, RNA in situ) PMID:21267068
- Copb2 (COPI coat complex subunit beta 2): (TS23, RNA in situ) PMID:21267068

Structure: metencephalon rest of alar plate marginal layer
Identifier: EMAPA:18565
Parent terms: part of metencephalon rest of alar plate
